Disease: MiT family translocation renal cell carcinoma
Species: Homo sapiens
Database: DisGeNET, curated associations
UMLS: C4518356
Class: Neoplastic Process

Associated genes (7):
- TFE3 (transcription factor binding to IGHM enhancer 3): score 0.40; ORPHANET; 2 papers
- TFEB (transcription factor EB): score 0.37; ORPHANET; 2 papers
- SFPQ (splicing factor proline and glutamine rich): score 0.33; ORPHANET; 2 papers
- NONO (non-POU domain containing octamer binding): score 0.31; ORPHANET; 2 papers
- PRCC (proline rich mitotic checkpoint control factor): score 0.31; ORPHANET; 3 papers
- ASPSCR1 (ASPSCR1 tether for SLC2A4, UBX domain containing): score 0.31; ORPHANET; 3 papers
- CLTC (clathrin heavy chain): score 0.30; ORPHANET; 2 papers
